osteonecrosis
Homo sapiens, Alliance of Genome Resources disease annotations

An ischemic bone disease that results in necrosis located in bone.

Identifier: DOID:10159
Synonyms: aseptic necrosis; aseptic necrosis of bone; avascular necrosis of bone; bone aseptic necrosis; bone avascular necrosis; bone necroses
Parent terms: is a ischemic bone disease; is a Necrosis
Child terms with annotated genes: Femur Head Necrosis (1)
Evidence codes: IAGP association of genotype and phenotype; IEA electronic annotation; IEP expression pattern

Associated genes (24):
- MIR23A (microRNA 23a): implicated via orthology, IEA based on Mir23a (Rno)
- VWF (von Willebrand factor): marker, IEP PMID:16547717; IEP PMID:25362875
- COL2A1 (collagen type II alpha 1 chain): marker via orthology, IEA based on Col2a1 (Rno) | implicated, IAGP
- TRPV4 (transient receptor potential cation channel subfamily V member 4): implicated, IAGP
- CAT (catalase): implicated, IAGP PMID:18353692
- PLAT (plasminogen activator, tissue type): implicated, IAGP PMID:24025446
- SERPINC1 (serpin family C member 1): marker, IEP PMID:16677567; IEP PMID:16547717
- MIA (MIA SH3 domain containing): marker via orthology, IEA based on Mia (Rno)
- RUNX2 (RUNX family transcription factor 2): implicated, IAGP PMID:28476574
- ABCB1 (ATP binding cassette subfamily B member 1): implicated, IAGP PMID:28422712
- GSTT1 (glutathione S-transferase theta 1): implicated, IAGP PMID:23590899
- COL1A1 (collagen type I alpha 1 chain): implicated, IAGP PMID:21396799
- F2 (coagulation factor II, thrombin): implicated, IAGP PMID:16968732
- IL23R (interleukin 23 receptor): implicated, IAGP PMID:28422712
- PROC (protein C, inactivator of coagulation factors Va and VIIIa): marker, IEP PMID:16547717; IEP PMID:16677567
- HIF1A (hypoxia inducible factor 1 subunit alpha): marker via orthology, IEA based on Hif1a (Rno)
- F5 (coagulation factor V): implicated, IAGP PMID:16968732
- TFPI (tissue factor pathway inhibitor): marker via orthology, IEA based on Tfpi (Rno) | implicated, IAGP PMID:18695356
- PLG (plasminogen): marker, IEP PMID:16547717; IEP PMID:16677567
- LRP5 (LDL receptor related protein 5): marker via orthology, IEA based on Lrp5 (Rno)
- ANXA2 (annexin A2): implicated, IAGP PMID:15784727
- A2M (alpha-2-macroglobulin): marker via orthology, IEA based on A2m (Rno)
- NOS3 (nitric oxide synthase 3): implicated, IAGP PMID:28422712
- GSTM1 (glutathione S-transferase mu 1): implicated, IAGP PMID:23590899

Shown not to apply (1):
- MTHFR (methylenetetrahydrofolate reductase): not implicated, IAGP PMID:9840906
